# PMC7064149-CAM4-9-2062-s004.xlsx-Table S5-Table S5 DEGs Between Low- And high-FOXP4-AS1 Expression Groups In PDAC Tumor Tissues FOXP4

Organism: Homo sapiens
Source: Enrichr library Rummagene transcription factors
Set type: gene sets mined from supplementary tables of open-access papers
Resource: https://rummagene.com/

Genes (665):
CTRC HOXC11 RBP3 CFAP77 MAGEA3 VSIG1 CDX1 SERPINB13 MAGEA2 CD37 RHAG KRTAP5-5 HOXB13 KLK13 AMY1A SLC26A3 BEND4 DSG3 MBD3L1 LYPD2 RASGRP2 HEMGN ADH1C BANF2 TRIM72
CGA SYCN AMY2B IL13RA2 OR10H5 SPIC AMY1B CCL23 CLDN6 MT4 IL17C MAB21L2 AQP12B TPSG1 RIMS1 CD3E DSG1 PTX3 TRIM50 ADAM2 CTCFL TAAR1 LCN8 GABRA3 SIT1
TESPA1 MROH2A DAZL SSX6P KLK15 GLYAT PENK TF FITM1 SSX2B FFAR2 CUZD1 ANO7 TBC1D10C FFAR4 PLA2G1B CLEC4G CARMIL2 CCL15 P2RY10 PNOC NIBAN3 CELA3A CADM3 GSTA2
GATA5 FXYD4 TMEM278 NOTUM TFF3 DPEP1 TPST2 PRSS2 GDF15 RPL3L SLC9A3 DRGX LRRIQ1 SERPINI2 KCTD4 SPINK4 FCRL1 CIB4 SSX1 RLBP1 CHRM1 FZD9 EPO ZG16 GLRA2
C2CD4D UGT2B15 CCR7 ZAN CAPSL PRKCB DMBT1 SPINK7 WNK4 NPBWR1 LGALS12 YBX2 UGT2B17 KRT33A MAT1A GSTA5 IRX4 TRAT1 CFAP47 SLITRK4 MAGEA11 GALR3 TLX1 GSX2 KRTAP5-7
HOXC13 EOMES KRTAP5-2 MROH2B SMYD1 CD3G CDH12 IL36G CALML3 BPIFA2 CD177 CCL24 KLK1 CIBAR2 FAM25C KRT73 SLC39A5 SPRR2D WFDC5 RNF103-CHMP3 TMEM97 ERBB2 ID1 CHMP3 TNFSF8
PNLIPRP1 CXCL13 SLC22A2 BFSP2 HBB ACTG2 S100A7 FCMR GP2 CLDN18 MYH11 CA1 CBLN1 LGALS7B HAND1 SRRM4 FCGBP EGF CXCR5 SLC26A9 OSR1 PPP1R1B SSX8P TFF1 HCN1
LBP MAGEC2 PNLIP AQP12A SBSN UGT2B28 AICDA PDIA2 REG1A PHGR1 TAC3 SPRR2G TRIM31 SH2D1A SP5 OGN HAS1 FCRLA MS4A1 MAGEA8 ANXA10 SULT1C2 TEX11 FGF8 TUBA3D
CD48 SCGB1A1 LGALS9B CD19 PM20D1 CD28 CPA2 KRTAP5-10 ADAMTS20 S100A7A HOXC10 SLC1A6 BPI KRTAP5-4 NTRK1 APOBEC4 CFAP46 CA6 IL20 MMP3 DPPA3 RNF186 FOXB1 SELL TMEM210
ANKRD33 ETNPPL MEP1B CTSG KRT72 PRRT4 OR10H1 PYHIN1 ASCL5 RBM46 CYP2F1 SIRPB1 ZBBX CKM SPINK2 REP15 PIP DLK1 LRRC26 IZUMO1R MYL2 GPR18 IL6 GALNT9 CHRDL1
RHCG ALB GP1BA HPR PRR9 NLRP4 ADGB FGF19 SSX5 SCARA5 MAGEA9B PRSS55 LRRC71 GRIP2 FEZF1 LINGO3 PRSS3 SRMS WDR38 CELA3B IGF2 FOXN4 ADH1B TMEM52 HSPA1B
TPH1 SPRR2A IL36B SPRR2F CLXN DMRT3 SOX14 MUC5AC ANKUB1 SNTN CR2 IL24 FGL1 HSF5 SSX9P RS1 KLHL14 SERPINA11 TNFRSF13B PRSS33 WDR49 CHRM2 GCAT ACAP1 DTHD1
DAZ2 S100A7P3 PGA4 DQX1 FCRL3 DES SFTPC TACR2 WFDC12 SIRPG CEL DRC7 STAP1 ITIH4 ARHGDIG CNR2 ABCA8 HP SCN4A CHRM3 NXPE2 NPY2R INSL6 CIDEA SCX
UMOD GAL3ST2 ITLN2 SLC6A2 ABCC12 LGR6 GSTA3 PSMA8 MAGEA6 MAGEA9 DAZ3 NPY4R2 TEKT1 STMN4 SSX2 ZG16B SYNPR RETNLB GMDS COL11A2 ZNF831 HES2 CAMK2N2 FAM25G PLIN1
COL9A3 AMHR2 LCN15 NPY4R RSPH4A CYP2W1 GUCY2C DAW1 PRSS51 LY6G6C BLK CD79B CD69 CD3D GHRH RHBG HS3ST6 DNAAF6 GZMM NPPC PSAT1 TRPA1 SLC5A8 MAGEA12 MAGEA4
VSTM2L H1-7 LGALS9C UGT2B11 CDCA7 IKZF3 TNNT3 PLAT HBE1 CEACAM16 SORCS3 TIGIT TRARG1 CMA1 CD79A SPACA3 CCDC60 GNMT BARX1 FCRL5 H2BC13 PGA5 FCRL2 SERPINA9 TCF23
IRX1 GSTA1 BPIFB4 PRR35 DEGS2 CTRL BTLA ITGAD MAP3K19 SLC6A7 ANKRD55 SACK1D CTRB1 UGT2B10 VSX2 BANK1 HEATR9 SSX4B PPBP ODAPH MAGEA2B PAX5 PGA3 CCKBR BPIFA1
MYADML2 TSPYL6 RIPOR2 METTL27 CALML5 SLURP1 CPS1 FCER2 GAS2L2 CLCA1 HES5 PRSS1 DAZ1 NCR3 KLHL4 USH1G PI16 MAJIN EPHA8 CPA1 CR1 TSBP1 SSX7 MT2A NPPB
SAPCD2 R3HDML CD40LG PCP4L1 BHLHA15 PRSS41 TMEM238L MAGEA10 UGT2B7 IL13 SPINK6 CCL26 DRC1 BRSK2 MID2 TGM4 SLFN14 SHD ADH1A GRIN1 TBX4 CHAC1 SYNM NXPE4 COX6A2
DAZ4 CPB1 LY9 SMPX GPHA2 TIMD4 MADCAM1 TDRD12 FCAMR HPN LCT THRSP HSPB3 PRND NEUROD2 AMY2A VPREB3 HEPACAM2 P2RX1 SMIM31 OR10H2 SFTPA1 PAIP2B SSX4 HSPA1A
PROK1 ITK TCL1B HHIPL2 PGAP3 FAM25A SFTPA2 SLC18A1 EVX1 EFNA2 UPK1A HES6 CBS GPX2 SLC13A1 GPR171 MAP4K1 GPR12 CELA2A CRCT1 ATP4A INHA NCAN TRPM8 HEPACAM
RPE65 NKX2-1 SHISAL2A PCDHA7 REG1B SLC43A1 SP140 SPINK1 CR1L FAM3D ZP2 PLIN4 LGALS9 CEACAM21 SPRR2B MNDA MAGEA1 CCK CEND1 CD209 P2RX5 TMEM190 GZMK OSTN SPRR2E
AMY1C TNFRSF13C CFAP141 C8G CNTN2 MRAP TSPYL1 CD22 ATOH1 FAM216B AQP8 CALCA TTC29 MT1X CA14 IL5RA BCAN SLC7A10 AXDND1 PIWIL1 TUBA3C CSN1S1 SP140L GPT2 OR1N2
NPW PEX5L UGT2B4 ERP27 CYP2F2P HCRT RHOH CYP4F22 TMED6 RXFP4 PIP5K1B PCDH11Y REG4 KLK12 CTRB2 HBD ITLN1 ARHGAP36 XPNPEP2 MYH7 LGR5 COL19A1 CD300LG SLC6A8 PRSS3P2
RBPJL CCL19 DUSP9 CCL21 LGALS7 PCDHA9 ATP12A IGSF1 ENTPD8 SPINK14 APOBEC1 TCL1A SLC39A2 NPHS2 KLHDC7B TRAF3IP3 ALDH3A1 TTC24 ZAP70 ROPN1B KNCN FABP4 GRPR TEX55 RANBP2
SCGB3A1 LTA NTS WT1 KLB ROPN1 GPT TMEM72 ANKRD66 MUC13 IKZF1 CDHR4 PNCK LEP PMP2 SSX3 SHISA8 PDE4C NPFFR2 LRRC9 NEU4 CLPSL2 CCR4 ADIPOQ CA7
CYSLTR1 SLC5A12 PTF1A SNORC CCDC196 IGF1 CELA2B KLK5 GSG1 CD27 HR CLPS PCDH11X B3GNT6 EFNA3

Study: PMC7064149
